Organism: Homo sapiens
Source: Enrichr library Orphanet Augmented 2021
Set type: genes associated with a disease
Resource: http://www.orphadata.org/

Genes (101):
DDX6, TAF1, ATAD2B, DDHD1, HELZ, CLASP2, KAT6A, USP24, NSD3, DYRK1A, CHD2, KMT2A, RLF, DMTF1, TTBK2, TNRC6B, ZNF236, BOD1L1, BLTP1, SECISBP2L, MBD5, BPTF, MED13, PHF3, JMJD1C,
KANSL1L, MON2, PHC3, MYO9A, RANBP2, HEATR5B, FRYL, MKLN1, BIRC6, NR2C2, XRN1, SMG1P3, VPS13B, DENND4A, RAPGEF6, SMG1, SMG1P1, USF3, DMXL1, BRD10, MED13L, BDP1, UBN2, PIKFYVE, WDR7,
BRAF, HERC1, FAM13B, WAC, ZBTB37, VPS13D, PCF11, EPS15, UBR1, EPC2, HMBOX1, SHPRH, KMT2E, NCOA2, INO80D, RICTOR, FNIP1, PUM2, ARIH1, GPATCH2L, ZNF451, ASH1L, MYCBP2, MYSM1, ZNF292,
USP34, CEP350, NIPBL, SETX, VPS13C, KPNA5, REV3L, CHD9, ELF2, ATG2B, BRWD1, KMT2C, VCPIP1, SENP6, CDK13, AGO3, RALGAPA1, RC3H1, SETD2, RBM33, AKAP11, PHIP, HAPSTR1, TAOK1, DOP1A,
SCAF8

Gene set: Langerhans cell histiocytosis ORPHA:389
